Organism: Mus musculus
Source: miEAA, miRBase Pubmed precursor

microRNAs (5):
mmu-mir-103-2, mmu-mir-107, mmu-mir-17, mmu-mir-100, mmu-mir-103-1

microRNA set: 11914277
